Hepatic encephalopathy
Homo sapiens, Human Phenotype Ontology gene annotations

Central nervous system dysfunction in association with liver failure and characterized clinically (depending on degree of severity) by lethargy, confusion, nystagmus, decorticate posturing, spasticity, and bilateral Babinski reflexes.

Identifier: HP:0002480
Parent terms: is a Encephalopathy

Genes with this phenotype in their diseases (24):
- MMEL1 (membrane metalloendopeptidase like 1): Primary biliary cholangitis (ORPHA:186, occasional)
- IL12A (interleukin 12A): Primary biliary cholangitis (ORPHA:186, occasional)
- F5 (coagulation factor V): Budd-Chiari syndrome (ORPHA:131, occasional)
- CALR (calreticulin): Budd-Chiari syndrome (ORPHA:131, occasional)
- RYR1 (ryanodine receptor 1): Exercise-induced malignant hyperthermia (ORPHA:466650, very rare)
- NBAS (NBAS subunit of NRZ tethering complex): infantile liver failure syndrome 2 (OMIM:616483)
- TNPO3 (transportin 3): Primary biliary cholangitis (ORPHA:186, occasional)
- POU2AF1 (POU class 2 homeobox associating factor 1): Primary biliary cholangitis (ORPHA:186, occasional)
- PCK1 (phosphoenolpyruvate carboxykinase 1): phosphoenolpyruvate carboxykinase deficiency, cytosolic (OMIM:261680)
- TNFSF15 (TNF superfamily member 15): Primary biliary cholangitis (ORPHA:186, occasional)
- ZNFX1 (zinc finger NFX1-type containing 1): immunodeficiency 91 and hyperinflammation (OMIM:619644, 1/15)
- ALMS1 (ALMS1 centrosome and basal body associated protein): Alström syndrome (ORPHA:64, very rare)
- IL12RB1 (interleukin 12 receptor subunit beta 1): Primary biliary cholangitis (ORPHA:186, occasional)
- EIF2AK3 (eukaryotic translation initiation factor 2 alpha kinase 3): Wolcott-Rallison syndrome (ORPHA:1667, very rare)
- XIAP (X-linked inhibitor of apoptosis): X-linked lymphoproliferative disease due to SH2D1A deficiency (OMIM:308240)
- SPIB (Spi-B transcription factor): Primary biliary cholangitis (ORPHA:186, occasional)
- FOCAD (focadhesin): liver disease, severe congenital (OMIM:619991, 1/14)
- RINT1 (RAD50 interactor 1): infantile liver failure syndrome 3 (OMIM:618641)
- TULP3 (TUB like protein 3): hepatorenocardiac degenerative fibrosis (OMIM:619902, 2/15)
- DLD (dihydrolipoamide dehydrogenase): Pyruvate dehydrogenase E3 deficiency (ORPHA:2394, frequent)
- JAK2 (Janus kinase 2): Budd-Chiari syndrome (ORPHA:131, occasional)
- SH2D1A (SH2 domain containing 1A): X-linked lymphoproliferative disease due to SH2D1A deficiency (OMIM:308240)
- IRF5 (interferon regulatory factor 5): Primary biliary cholangitis (ORPHA:186, occasional)
- SLC25A13 (solute carrier family 25 member 13): Citrullinemia type II (ORPHA:247585, occasional)
